Set: WP_HSPB3_IN_CHARCOT_MARIE_TOOTH_DISEASE
Species: Homo sapiens
Database: MSigDB 2026.2.Hs, WikiPathways
Description: HSPB3 in Charcot Marie Tooth disease
Exact source: WP5524

Members (15):
LBR DES MYOD1 HSPB2 H2AZ1 NOTCH3 MEF2C DMPK HSPB3 MYOG LMNA ACTA1 HP1BP3 LMNB1 CBX5
